Organism: Homo sapiens
Source: miEAA, miRTarBase mature

microRNAs (66):
hsa-let-7b-5p, hsa-miR-101-5p, hsa-miR-103a-3p, hsa-miR-107, hsa-miR-124-3p, hsa-miR-1253, hsa-miR-1260a, hsa-miR-1260b, hsa-miR-1273h-5p, hsa-miR-1275, hsa-miR-1322, hsa-miR-1323, hsa-miR-145-3p, hsa-miR-1468-3p, hsa-miR-15a-5p, hsa-miR-15b-5p, hsa-miR-16-5p, hsa-miR-185-5p, hsa-miR-188-3p, hsa-miR-195-5p, hsa-miR-19a-3p, hsa-miR-19b-3p, hsa-miR-30b-3p, hsa-miR-30c-1-3p, hsa-miR-30c-2-3p,
hsa-miR-3156-3p, hsa-miR-3658, hsa-miR-3689a-3p, hsa-miR-3689b-3p, hsa-miR-3689c, hsa-miR-424-5p, hsa-miR-4259, hsa-miR-4298, hsa-miR-4306, hsa-miR-433-3p, hsa-miR-4425, hsa-miR-4525, hsa-miR-454-3p, hsa-miR-4644, hsa-miR-4665-5p, hsa-miR-4698, hsa-miR-4723-5p, hsa-miR-4742-5p, hsa-miR-4760-5p, hsa-miR-497-5p, hsa-miR-5010-5p, hsa-miR-503-3p, hsa-miR-548at-5p, hsa-miR-548e-5p, hsa-miR-548o-3p,
hsa-miR-5582-3p, hsa-miR-561-3p, hsa-miR-5692a, hsa-miR-5698, hsa-miR-625-5p, hsa-miR-6731-5p, hsa-miR-6779-5p, hsa-miR-6780a-5p, hsa-miR-6788-5p, hsa-miR-6838-5p, hsa-miR-6870-5p, hsa-miR-6878-5p, hsa-miR-7111-5p, hsa-miR-8061, hsa-miR-8085, hsa-miR-887-5p

microRNA set: STK38
